# MITOCONDRIAL AND MEMBRANE ASSOCIATED PROCESSING

Organism: Homo sapiens
Source: Enrichr library CM4AI U2OS Protein Localization Assemblies
Set type: subunits of a protein complex or assembly
Resource: https://cm4ai.org/

Genes (14):
DHRS2, DHRS4, GLCE, GLG1, GRK6, HADHA, HADHB, LRPPRC, MITD1, MTERF4, NRDE2, NRP1, RAB12, SLIRP
